Infantile Refsum Disease (disorder)
Homo sapiens, Enrichr library DisGeNET

Set type: genes associated with a disease
Resource: https://www.disgenet.org

Genes (19):
- ATM (ATM serine/threonine kinase)
- CAT (catalase)
- GPD1 (glycerol-3-phosphate dehydrogenase 1)
- PAF1 (PAF1 component of Paf1/RNA polymerase II complex)
- PEX1 (peroxisomal biogenesis factor 1)
- PEX10 (peroxisomal biogenesis factor 10)
- PEX11B (peroxisomal biogenesis factor 11 beta)
- PEX12 (peroxisomal biogenesis factor 12)
- PEX13 (peroxisomal biogenesis factor 13)
- PEX14 (peroxisomal biogenesis factor 14)
- PEX16 (peroxisomal biogenesis factor 16)
- PEX19 (peroxisomal biogenesis factor 19)
- PEX2 (peroxisomal biogenesis factor 2)
- PEX26 (peroxisomal biogenesis factor 26)
- PEX3 (peroxisomal biogenesis factor 3)
- PEX5 (peroxisomal biogenesis factor 5)
- PEX6 (peroxisomal biogenesis factor 6)
- PEX7 (peroxisomal biogenesis factor 7)
- SLC25A20 (solute carrier family 25 member 20)
